# retinoic acid catabolic process

Organism: Gallus gallus
Source: Gene Ontology annotations
Aspect: biological process
Evidence codes: IBA biological aspect of ancestor; IDA direct assay; IEA electronic annotation

The chemical reactions and pathways resulting in the breakdown of retinoic acid, one of the three components that makes up vitamin A.

Genes annotated directly (4):
- CYP26A1 (cytochrome P450 family 26 subfamily A member 1): involved in, IBA; IEA | acts upstream of or within, IDA PMID:10588879
- CYP26B1 (cytochrome P450 family 26 subfamily B member 1): involved in, IBA; IEA
- CYP26C1 (cytochrome P450 family 26 subfamily C member 1): involved in, IBA; IEA
- CYP2W2 (cytochrome P450, family 2, subfamily W, polypeptide 2): involved in, IEA

Identifier: GO:0034653
Synonyms: retinoic acid breakdown; retinoic acid catabolism; retinoic acid degradation; vitamin A1 acid catabolic process
Parent terms: is a diterpenoid catabolic process; is a fat-soluble vitamin catabolic process; is a retinoic acid metabolic process; is a monocarboxylic acid catabolic process
